Relations of Homo sapiens CPVL in MSigDB transcription factor motif sets, through Pathway Commons

CPVL has its expression controlled by FOXO3; FOXO4.